Organism: Homo sapiens
Source: Enrichr library Rare Diseases AutoRIF ARCHS4 Predictions
Set type: genes associated with a disease
Resource: https://amp.pharm.mssm.edu/geneshot/

Genes (200):
ABCD1, ACADS, ACE2, ACSL5, ADAMDEC1, ADGRG7, AGPAT2, AKR7A3, ALDOB, ALPI, AMN, ANPEP, ANXA11, AOC1, APOA4, APOBEC1, ARHGEF16, B3GALT5, BAIAP2L2, BCL3, BTNL3, BTNL8, C11orf86, C17orf78, C1orf115,
C1QC, CAPG, CAPN5, CCL15-CCL14, CCL25, CD68, CDC42EP5, CDH17, CDHR2, CDHR5, CDX1, CDX2, CES2, CHP2, CLCA1, CLDN15, CLDN23, CLDN7, CLRN3, CNDP2, CPO, CREB3L3, CTSD, CTSZ, CUBN,
CYP4F12, CYP4F2, DEFA5, DEFA6, DGAT1, DHRS11, DMBT1, DNM2, DPEP1, DPP4, ENPEP, ENTPD8, EPCAM, EPS8L3, ERICH4, ESRRA, FABP2, FABP6, FAM3B, FBP1, FCGBP, FCGRT, FURIN, FUT3, GAK,
GBA3, GNA11, GPA33, GUCA2A, GUCA2B, GUCY2C, HEPH, HHLA2, HKDC1, HMG20B, HNF4G, HSD11B2, HSD17B11, IL22RA1, INAVA, ISX, ITLN2, KCNJ13, KCNK5, KCNQ1, KHK, KIAA2013, KRT20, LGALS4, LGALS9,
LRRC66, MALL, MALRD1, MAN2B1, MAOA, MEP1A, MEP1B, MGAM, MGAM2, MGAT1, MGAT4B, MICALL2, MISP, MOGAT2, MTMR11, MTTP, MUC13, MUC17, MUC3A, MVP, MYO15B, MYO1A, MYO1D, MYO7B, NAALADL1,
NBL1, NHERF4, NLRP6, NR1H4, NR1I2, NUCB1, OAT, OLFM4, PBLD, PCK2, PEPD, PHGR1, PLA2G2A, PLB1, PLCB3, PLS1, PPP1R14D, PRAP1, PRR15L, PRSS8, PTPRH, RBP2, REG3A, REG4, RNPEP,
RPS6KA1, SCAMP2, SDCBP2, SECTM1, SELENOP, SERPINB6, SI, SLC10A2, SLC13A1, SLC13A2, SLC15A1, SLC23A1, SLC36A1, SLC39A5, SLC3A1, SLC46A3, SLC51B, SLC5A1, SLC5A12, SLC5A9, SLC6A19, SLC7A7, SLC7A9, SLC9A3, SMIM24,
SPINK4, ST14, ST6GALNAC1, SULT1A2, TCN2, TDP2, TFF3, TM4SF20, TM6SF2, TMBIM1, TMEM253, TMEM82, TMIGD1, TNFRSF14, TPSAB1, TSPAN8, TUBAL3, UGT2A3, UNC5CL, USH1C, VDR, VIL1, VILL, XPNPEP2, ZG16

Gene list: Kanzaki disease
